Organism: Mus musculus
Source: miEAA, NPInter mature

microRNAs (6):
mmu-miR-762, mmu-miR-3099-3p, mmu-miR-26b-3p, mmu-miR-1894-3p, mmu-miR-6240, mmu-miR-7a-1-3p

microRNA set: Hp1bp3
